# alkaline ceramidase 3 deficiency

Organism: Homo sapiens
Source: GenCC gene-disease validity submissions

Genes (1):
- ACER3 (alkaline ceramidase 3): limited (autosomal recessive, Ambry Genetics); limited (unknown, Labcorp Genetics (formerly Invitae)) PMID:26792856; strong (autosomal recessive, G2P) PMID:26792856 PMID:32816236; supportive (autosomal recessive, Orphanet) PMID:26792856

Identifier: MONDO:0044718
